embryonic morphogenesis
Xenopus laevis, Gene Ontology annotations

The process in which anatomical structures are generated and organized during the embryonic phase. The embryonic phase begins with zygote formation. The end of the embryonic phase is organism-specific. For example, it would be at birth for mammals, larval hatching for insects and seed dormancy in plants.

Identifier: GO:0048598
Synonyms: embryonic anatomical structure morphogenesis
Parent terms: is a anatomical structure morphogenesis; part of embryo development
Child terms with annotated genes: lens placode formation (1); embryonic heart tube morphogenesis (3); heart rudiment morphogenesis (1); pericardium morphogenesis (1); gastrulation (82); morphogenesis of embryonic epithelium (23); neural fold bending (1); otolith morphogenesis (2); embryonic appendage morphogenesis (5); inner ear morphogenesis (8); embryonic digit morphogenesis (4); embryonic organ morphogenesis (29); embryonic foregut morphogenesis (3); embryonic hindgut morphogenesis (3); embryonic viscerocranium morphogenesis (1); convergent extension involved in gastrulation (16); embryonic retina morphogenesis in camera-type eye (2); zygote elongation (1)
Aspect: biological process
Evidence codes: IEA electronic annotation; IMP mutant phenotype; ISS sequence or structural similarity

Genes annotated directly (3):
- c2h2orf49.L (chromosome 2 C2orf49 homolog L homeolog): acts upstream of or within, IMP PMID:16680723; IEA
- ybx1.L (Y-box binding protein 1 L homeolog): acts upstream of or within, ISS
- flrt3.S (fibronectin leucine rich transmembrane protein 3 S homeolog): acts upstream of or within, ISS

Genes annotated directly: acts upstream of or within, IEA (4):
fbn3.L, c2h2orf49.S, prox1.L, fbn2.L

Further genes annotated to more specific terms (129):
- adam11.L (ADAM metallopeptidase domain 11 L homeolog)
- ccdc88c.L (coiled-coil domain containing 88C L homeolog)
- cirbp.L (cold inducible RNA binding protein L homeolog)
- cirbp.S (cold inducible RNA binding protein S homeolog)
- clk1.L (CDC like kinase 1 L homeolog)
- ctdspl.S (CTD small phosphatase like S homeolog)
- ctnnb1.S (catenin beta 1 S homeolog)
- cxcl12.L (C-X-C motif chemokine ligand 12 L homeolog)
- cxcr4.L (C-X-C motif chemokine receptor 4 L homeolog)
- cxcr4.S (C-X-C motif chemokine receptor 4 S homeolog)
- dkk1.L (dickkopf WNT signaling pathway inhibitor 1 L homeolog)
- dnm2.L (dynamin 2 L homeolog)
- dvl2.L (dishevelled segment polarity protein 2 L homeolog)
- edil3.L (EGF like repeats and discoidin domains 3 L homeolog)
- elavl1.L (ELAV like RNA binding protein 1 L homeolog)
- elavl1.S (ELAV like RNA binding protein 1 S homeolog)
- eomes.L (eomesodermin L homeolog)
- erbb4.L (erb-b2 receptor tyrosine kinase 4 L homeolog)
- ern1.L (endoplasmic reticulum to nucleus signaling 1 L homeolog)
- fgf4.L (fibroblast growth factor 4 (heparin secretory transforming protein 1, Kaposi sarcoma oncogene) L homeolog)
- fgf8.L (fibroblast growth factor 8 L homeolog)
- fgf9.S (fibroblast growth factor 9 S homeolog)
- foxa1.L (forkhead box A1 L homeolog)
- foxa1.S (forkhead box A1 S homeolog)
- foxa2.L (forkhead box A2 L homeolog)
- foxa2.S (forkhead box A2 S homeolog)
- foxa4.L (forkhead box A4 L homeolog)
- foxa4.S (forkhead box A4 S homeolog)
- foxd3.L (forkhead box D3 L homeolog)
- foxh1.2.L (forkhead box H1, gene 2 L homeolog)
- foxh1.L (forkhead box H1 L homeolog)
- foxi1.L (forkhead box I1 L homeolog)
- foxn4.S (forkhead box N4 S homeolog)
- fzd1.L (frizzled class receptor 1 L homeolog)
- fzd1.S (frizzled class receptor 1 S homeolog)
- fzd2.L (frizzled class receptor 2 L homeolog)
- fzd2.S (frizzled class receptor 2 S homeolog)
- fzd7.L (frizzled class receptor 7 L homeolog)
- fzd7.S (frizzled class receptor 7 S homeolog)
- gdf3.S (growth differentiation factor 3 S homeolog)
- gipc1.L (GIPC PDZ domain containing family member 1 L homeolog)
- gpr4l.L (G protein-coupled receptor 4 like gene 1 L homeolog)
- hey1.S (hes related family bHLH transcription factor with YRPW motif 1 S homeolog)
- id2.L (inhibitor of DNA binding 2 L homeolog)
- id2.S (inhibitor of DNA binding 2 S homeolog)
- insm1.L (insulinoma associated 1 L homeolog)
- irx1.L (iroquois homeobox 1 L homeolog)
- irx1.S (iroquois homeobox 1 S homeolog)
- irx3.L (iroquois homeobox 3 L homeolog)
- irx5.L (iroquois homeobox 5 L homeolog)
- lhx1.L (LIM homeobox 1 L homeolog)
- lrig3.S (leucine-rich repeats and immunoglobulin like domains 3 S homeolog)
- lrp2.L (LDL receptor related protein 2 L homeolog)
- map3k20.L (mitogen-activated protein kinase kinase kinase 20 L homeolog)
- map3k7.L (mitogen-activated protein kinase kinase kinase 7 L homeolog)
- mturn.S (maturin, neural progenitor differentiation regulator homolog (Xenopus) S homeolog)
- nat8.6.S (N-acetyltransferase 8 gene 6 S homeolog)
- nav2.L (neuron navigator 2 L homeolog)
- nckap1.L (NCK-associated protein 1 L homeolog)
- nipbl.L (NIPBL, cohesin loading factor L homeolog)
- nipbl.S (NIPBL, cohesin loading factor S homeolog)
- nlk.2.S (nemo-like kinase, gene 2 S homeolog)
- nodal1.L (nodal homolog 1 L homeolog)
- nodal1.S (nodal homolog 1 S homeolog)
- nodal2.L (nodal homolog 2 L homeolog)
- nodal5.2.L (nodal homolog 5, gene 2 L homeolog)
- nodal5.L (nodal homolog 5 L homeolog)
- nodal6.L (nodal homolog 6 L homeolog)
- not.L (notochord homeobox L homeolog)
- not.S (notochord homeobox S homeolog)
- nphp3.L (nephronophthisis 3 (adolescent) L homeolog)
- otx2.S (orthodenticle homeobox 2 S homeolog)
- p2ry4.L (pyrimidinergic receptor P2Y, G-protein coupled, 4 L homeolog)
- pak3.L (p21 protein (Cdc42/Rac)-activated kinase 3 L homeolog)
- phactr4.L (phosphatase and actin regulator 4 L homeolog)
- phactr4.S (phosphatase and actin regulator 4 S homeolog)
- pnhd.L (pinhead L homeolog)
- pou5f3.2.L (POU class 5 homeobox 3, gene 2 L homeolog)
- pou5f3.2.S (POU class 5 homeobox 3, gene 2 S homeolog)
- pou5f3.3.L (POU class 5 homeobox 3, gene 3 L homeolog)
- pou5f3.3.S (POU class 5 homeobox 3, gene 3 S homeolog)
- pou5f3.L (POU class 5 homeobox 3, gene 1 L homeolog)
- pou5f3.S (POU class 5 homeobox 3, gene 1 S homeolog)
- prickle1.L (prickle planar cell polarity protein 1 L homeolog)
- prickle1.S (prickle planar cell polarity protein 1 S homeolog)
- qki.S (QKI, KH domain containing, RNA binding S homeolog)
- rab11a.L (RAB11A, member RAS oncogene family L homeolog)
- rab7a.L (RAB7A, member RAS oncogene family L homeolog)
- ralbp1.S (ralA binding protein 1 S homeolog)
- rbpms2.S (RNA binding protein with multiple splicing 2 S homeolog)
- rfx2.S (regulatory factor X2 S homeolog)
- sall1.L (spalt-like transcription factor 1 L homeolog)
- sall1.S (spalt-like transcription factor 1 S homeolog)
- sall4.L (spalt-like transcription factor 4 L homeolog)
- sdc4.L (syndecan 4 L homeolog)
- sdc4.S (syndecan 4 S homeolog)
- septin7.L (septin 7 L homeolog)
- setdb2.S (SET domain bifurcated 2 S homeolog)
- sfrp5.L (secreted frizzled-related protein 5 L homeolog)
- sia1.L (siamois homeodomain 1 L homeolog)
- six1.L (SIX homeobox 1 L homeolog)
- slc44a4.L (solute carrier family 44 member 4 L homeolog)
- smad2.L (SMAD family member 2 L homeolog)
- sobp.L (sine oculis binding protein homolog L homeolog)
- sox17a.L (SRY-box 17 alpha L homeolog)
- sox17a.S (SRY-box alpha 17 S homeolog)
- sox3.S (SRY-box 3 S homeolog)
- sox7.L (SRY-box 7 L homeolog)
- sox9.L (SRY-box 9 L homeolog)
- sox9.S (SRY-box 9 S homeolog)
- stat3.2.L (signal transducer and activator of transcription 3, gene 2 L homeolog)
- stat3.L (signal transducer and activator of transcription 3 gene 1 L homeolog)
- tbpl2.L (TATA-box binding protein like 2 L homeolog)
- tbx20.L (T-box 20 L homeolog)
- tcf21.L (transcription factor 21 L homeolog)
- tle4.S (TLE family member 4, transcriptional corepressor S homeolog)
- vangl2.L (VANGL planar cell polarity protein 2 L homeolog)
- vangl2.S (VANGL planar cell polarity protein 2 S homeolog)
- vegt.L (vegt protein L homeolog)
- ventx1.2.S (VENT homeobox 1, gene 2 S homeolog)
- ventx1.L (VENT homeobox 1 gene 1 L homeolog)
- ventx1.S (VENT homeobox 1 gene 1 S homeolog)
- wdpcp.L (WD repeat containing planar cell polarity effector L homeolog)
- wnt11b.L (wingless-type MMTV integration site family, member 11B L homeolog)
- wnt6.S (Wnt family member 6 S homeolog)
- wt1.S (WT1 transcription factor S homeolog)
- zbtb33.S (zinc finger and BTB domain containing 33 S homeolog)
- zic2.L (Zic family member 2 L homeolog)
- zic2.S (Zic family member 2 S homeolog)
